GO term: positive regulation of T-helper 17 cell lineage commitment
Species: Canis lupus familiaris
Database: Gene Ontology annotations
Description: Any process that activates or increases the frequency, rate or extent of T-helper 17 cell lineage commitment.
Identifier: GO:2000330
Synonyms: positive regulation of T-helper 17 cell fate commitment; positive regulation of Th17 cell lineage commitment; positive regulation of Th17 fate commitment
Parent terms: is a positive regulation of cell fate commitment; is a positive regulation of T-helper 17 cell differentiation; is a regulation of T-helper 17 cell lineage commitment
Regulates: positively regulates T-helper 17 cell lineage commitment
Aspect: biological process
Evidence codes: IBA biological aspect of ancestor; IEA electronic annotation; ISS sequence or structural similarity

Genes annotated directly (3):
- EP300 (E1A binding protein p300): involved in, IEA
- IL23A (interleukin 23 subunit alpha): involved in, IBA; IEA
- BRD2 (bromodomain containing 2): involved in, ISS; IEA
